# bowed radius

Organism: Mus musculus (genes given as human orthologs)
Source: Harmonizome dataset MPO Gene-Phenotype Associations
Set type: phenotype
Association: gene-phenotype associations from phenotyping studies of knockout mice
Measurement: association by various assays depending on phenotype

A bending or abnormal curvature of the radius. (Human Phenotype Ontology, HP_0002986)

Genes (16):
- FGF18 (fibroblast growth factor 18)
- ZEB1 (zinc finger E-box binding homeobox 1)
- CHKB (choline kinase beta)
- EVX2 (even-skipped homeobox 2)
- GLI2 (GLI family zinc finger 2)
- HOXD13 (homeobox D13)
- PHOSPHO1 (phosphoethanolamine/phosphocholine phosphatase 1)
- FGFR3 (fibroblast growth factor receptor 3)
- SOX9 (SRY-box transcription factor 9)
- IL6ST (interleukin 6 cytokine family signal transducer)
- AMER1 (APC membrane recruitment protein 1)
- SMPD3 (sphingomyelin phosphodiesterase 3)
- GLI3 (GLI family zinc finger 3)
- SC5D (sterol-C5-desaturase)
- PRRX1 (paired related homeobox 1)
- CCN2 (cellular communication network factor 2)

Link: http://www.informatics.jax.org/searches/Phat.cgi?id=MP:0004374
